Organism: Candida dubliniensis CD36
Source: Gene Ontology annotations
Aspect: biological process
Evidence codes: IEA electronic annotation

Genes annotated directly (3):
- CD36_54250: acts upstream of or within, IEA
- ELA1 (elongin A): acts upstream of or within, IEA
- SPT5: acts upstream of or within, IEA

Further genes annotated to more specific terms (1):
SPT6

GO term: transcription elongation by RNA polymerase II
The extension of an RNA molecule after transcription pausing and promoter clearance at an RNA polymerase II promoter by the addition of ribonucleotides catalyzed by RNA polymerase II.
Identifier: GO:0006368
Synonyms: RNA elongation from Pol II promoter; transcription elongation by RNA polymerase II promoter; transcription elongation from RNA polymerase II promoter
Parent terms: is a DNA-templated transcription elongation; part of transcription by RNA polymerase II
Child terms with annotated genes: transcription elongation-coupled chromatin remodeling (3)
